Bifidobacterium animalis subsp. animalis: curated Gene Ontology annotations
Source: UniProt-GOA
Evidence codes: IDA direct assay

choloylglycine hydrolase activity (molecular function, GO:0045302)
- I3QNS8 (Choloylglycine hydrolase/NAAA C-terminal domain-containing protein): enables, IDA PMID:25470405
